# tRNA 5'-end processing

Organism: Schizosaccharomyces pombe
Source: Gene Ontology annotations
Aspect: biological process
Evidence codes: IBA biological aspect of ancestor

The process in which the 5' end of a pre-tRNA molecule is converted to that of a mature tRNA.

Genes annotated directly (1):
- thg1 (tRNA guanylyltransferase): involved in, IBA

Further genes annotated to more specific terms (7):
pop100, pop4, pop5, pop7, rpp40, rrg8, sla1

Identifier: GO:0099116
Synonyms: tRNA 5' processing
Parent terms: is a RNA 5'-end processing; is a tRNA processing
Child terms with annotated genes: tRNA 5'-leader removal (6); mitochondrial tRNA 5'-end processing (1)
